Disease: hereditary spastic paraplegia 30
Species: Caenorhabditis elegans
Database: Alliance of Genome Resources disease annotations
Description: A hereditary spastic paraplegia that has material basis in mutation in the KIF1A gene on chromosome 2q37.
Identifier: DOID:0110781
Synonyms: autosomal spastic paraplegia type 30; SPG30
Parent terms: is a autosomal genetic disease; is a hereditary spastic paraplegia
Child terms with annotated genes: hereditary spastic paraplegia 30B (1); hereditary spastic paraplegia 30A (1)
Evidence codes: IEA electronic annotation

Associated genes (1):
- unc-104 (Kinesin-like protein unc-104): implicated via orthology, IEA based on KIF1A (Hsa), Kif1a (Mmu)
